Organism: Canis lupus familiaris
Source: Gene Ontology annotations
Aspect: biological process
Evidence codes: IBA biological aspect of ancestor; IEA electronic annotation

Genes annotated directly (1):
- OTX1 (orthodenticle homeobox 1): involved in, IBA

Genes annotated directly: involved in, IEA (7):
CTNNB1 FOXB1 LRP6 UQCRQ WNT1 WNT3A WNT5A

Further genes annotated to more specific terms (2):
LMX1A, WNT2

GO term: midbrain development
The process whose specific outcome is the progression of the midbrain over time, from its formation to the mature structure. The midbrain is the middle division of the three primary divisions of the developing chordate brain or the corresponding part of the adult brain (in vertebrates, includes a ventral part containing the cerebral peduncles and a dorsal tectum containing the corpora quadrigemina and that surrounds the aqueduct of Sylvius connecting the third and fourth ventricles).
Identifier: GO:0030901
Synonyms: mesencephalon development
Parent terms: is a animal gross anatomical part developmental process; part of brain development
Child terms with annotated genes: cell proliferation in midbrain (3); corpora quadrigemina development (1); midbrain dopaminergic neuron differentiation (5)
